Organism: Homo sapiens
Source: Rat Genome Database disease ontology annotations
Evidence codes: EXP inferred from experiment; IEP expression pattern; ISO sequence orthology; ISS sequence or structural similarity

Genes annotated directly (10):
- APLNR (apelin receptor): ISS from MouseDO
- ATF4 (activating transcription factor 4): ISO PMID:32209028
- BMPR2 (bone morphogenetic protein receptor type 2): EXP from CTD
- DDIT3 (DNA damage inducible transcript 3): IEP PMID:32209028; ISO PMID:32209028
- EIF2AK2 (eukaryotic translation initiation factor 2 alpha kinase 2): ISO PMID:32209028
- EIF2AK3 (eukaryotic translation initiation factor 2 alpha kinase 3): ISO PMID:32209028
- EIF2AK4 (eukaryotic translation initiation factor 2 alpha kinase 4): EXP from CTD PMID:24292273; IEP PMID:32209028 | disease progression, ISO PMID:32209028
- ERG (ETS transcription factor ERG): IEP PMID:32209028; ISO PMID:32209028
- HMOX1 (heme oxygenase 1): IEP PMID:32209028; ISO PMID:32209028
- KCNK3 (potassium two pore domain channel subfamily K member 3): ISO PMID:32209028

Disease: pulmonary venoocclusive disease
A pulmonary hypertension that is characterized by pulmonary venous constriction or occlusion, resulting in pulmonary hypertension.
Identifier: DOID:5453
Synonyms: pulmonary veno-occlusive disease; pulmonary veno-occlusive diseases; pulmonary venoocclusive diseases; PVOD
Parent terms: is a pulmonary hypertension
Child terms with annotated genes: pulmonary venoocclusive disease 1 (2); pulmonary venoocclusive disease 2 (1)
